GO term: ATP phosphoribosyltransferase activity
Species: Candidozyma auris
Database: Gene Ontology annotations
Description: Catalysis of the reaction: 1-(5-phospho-D-ribosyl)-ATP + diphosphate = ATP + 5-phospho-alpha-D-ribose 1-diphosphate.
Identifier: GO:0003879
Parent terms: is a pentosyltransferase activity
Aspect: molecular function
Evidence codes: IEA electronic annotation

Genes annotated directly (1):
- CJI97_005329: enables, IEA
